Organism: Caenorhabditis elegans
Source: WormEnrichr library GO Molecular Function 2018
Set type: genes annotated to a Gene Ontology molecular function

Genes (43):
- abl-1 (F-actin binding domain-containing protein;Tyrosine-protein kinase;Tyrosine-protein kinase abl-1)
- ark-1 (Ack-related non-receptor tyrosine kinase)
- C18H7.4 (Tyrosine-protein kinase)
- C25A8.5 (Tyrosine-protein kinase)
- C35E7.10 (Tyrosine-protein kinase)
- C55C3.4 (Tyrosine-protein kinase)
- csk-1 (Serine-threonine/tyrosine-protein kinase catalytic domain-containing protein;Tyrosine-protein kinase csk-1)
- F22B3.8 (Tyrosine-protein kinase)
- F23C8.7 (Tyrosine-protein kinase)
- F26E4.5 (Tyrosine-protein kinase)
- F57B9.8 (Tyrosine-protein kinase)
- F59A3.8 (Tyrosine-protein kinase)
- frk-1 (Fer-related kinase 1)
- K09B11.5 (Tyrosine-protein kinase)
- kin-14 (Tyrosine-protein kinase)
- kin-21 (Tyrosine-protein kinase)
- kin-24 (Tyrosine-protein kinase)
- kin-26 (Tyrosine-protein kinase)
- kin-32 (Inactive tyrosine-protein kinase kin-32)
- kin-5 (Tyrosine-protein kinase)
- kin-6 (pseudo)
- nipi-4 (Protein nipi-4)
- pig-1 (Maternal embryonic leucine zipper kinase)
- R05H5.4 (Tyrosine-protein kinase)
- R11E3.1 (Tyrosine-protein kinase)
- rol-3 (Protein roller-3)
- spe-8 (Spermatocyte protein spe-8)
- src-1 (Tyrosine protein-kinase src-1)
- src-2 (Tyrosine protein-kinase src-2)
- T06C10.3 (Tyrosine-protein kinase)
- T21G5.1 (Tyrosine-protein kinase)
- T25B9.4 (Tyrosine-protein kinase)
- T25B9.5 (Tyrosine-protein kinase)
- trk-1 (Protein kinase domain-containing protein)
- W01B6.5 (Tyrosine-protein kinase)
- Y116A8C.24 (Tyrosine-protein kinase)
- Y38H6C.20 (Protein kinase domain-containing protein)
- Y43C5B.2 (Tyrosine-protein kinase)
- Y47G6A.5 (Tyrosine-protein kinase)
- Y52D5A.2 (Tyrosine-protein kinase)
- Y69E1A.3 (Tyrosine-protein kinase)
- ZC581.7 (Tyrosine-protein kinase)
- ZK622.1 (Tyrosine-protein kinase)

Set: non-membrane spanning protein tyrosine kinase activity (GO:0004715)
